Organism: Homo sapiens
Source: Enrichr library Rare Diseases GeneRIF ARCHS4 Predictions
Set type: genes associated with a disease
Resource: https://www.ncbi.nlm.nih.gov/gene/about-generif

Genes (200):
ABRA, AC013461.1, ACACB, ACADS, ACADVL, ACSL1, ACSS2, ACTA1, ACTN2, ACTN3, ADIPOQ, ADPRHL1, ADSS1, AGL, AGPAT2, ALPK3, AMPD1, ANKRD2, ANKRD23, AOC3, APOBEC2, AQP7, ART1, ART3, ASB10,
ASB11, ASB15, ASB2, ATP2A1, C10orf71, C14orf180, CA3, CACNA1S, CACNG1, CALML6, CAND2, CASQ1, CCDC69, CH17-472G23.4, CIDEC, CKM, CKMT2, CLCN1, CLIC5, CMYA5, COQ8A, CORO6, COX6A2, COX7A1, CRAT,
CSRP3, DCAF6, DES, DGAT2, DHRS7C, DUSP13B, DUSP29, EGLN1, ENO3, ESRRA, FAM47E-STBD1, FBP2, FBXO40, FHL1, FHL3, FITM1, FXYD1, FYCO1, G0S2, GAMT, GHR, GPAM, GPD1, GPD1L, GPT,
HADHB, HJV, HSPB6, HSPB8, ITGA7, JPH1, JPH2, KBTBD12, KCNJ12, KIF1C, KLHL31, KLHL38, KLHL40, KLHL41, LDB3, LDHD, LIPE, LMCD1, LMOD2, LPL, LRRC14B, LRRC2, LRRC39, MB, MFN2,
MSS51, MYADML2, MYBPC1, MYBPC2, MYF6, MYH1, MYH2, MYH7, MYL1, MYL3, MYLK2, MYOM1, MYOM2, MYOM3, MYOT, MYOZ1, MYOZ3, MYPN, NEB, NRAP, NT5C1A, OBSCN, OGDH, OPTN, PACSIN3,
PDE4DIP, PDLIM3, PEBP4, PERM1, PFKFB1, PGAM2, PGM1, PHKA1, PHYH, PLIN1, PLIN4, PLPP7, PPDPFL, PPP1R1A, PPP1R3A, PPP1R3B, PPP1R3C, PRKAG3, PROB1, PTP4A3, PYGM, RETSAT, RP11-451G4.2, RP11-766F14.2, RPL3L,
RPL7P3, RXRA, RYR1, SCN4A, SEMA3G, SEMA6C, SGCA, SGCG, SH3BGR, SHISA4, SLC25A4, SLN, SMCO1, SMPX, SMTNL1, SMTNL2, SMYD1, SNTA1, SRL, SRPK3, STAC3, STBD1, STYXL2, SVIL, SYNM,
SYNPO, SYNPO2L, SYPL2, TACC2, TCAP, TCEA3, TMEM38A, TMEM52, TMOD4, TNNC1, TNNC2, TNNI2, TNNT1, TNNT3, TRARG1, TRDN, TRIM54, TRIM63, TXLNB, UNC45B, USP13, VGLL2, XIRP2, YBX3, YIPF7

Gene list: Lipid storage myopathy
